# regulation of intracellular estrogen receptor signaling pathway

Organism: Bos taurus
Source: Gene Ontology annotations
Aspect: biological process
Evidence codes: IEA electronic annotation; ISS sequence or structural similarity

Any process that modulates the frequency, rate or extent of the activity of an intracellular estrogen receptor signaling pathway.

Genes annotated directly (7):
- DDRGK1 (DDRGK domain containing 1): involved in, IEA; ISS
- DNAAF4 (dynein axonemal assembly factor 4): involved in, IEA
- LATS1 (large tumor suppressor kinase 1): involved in, IEA
- UBA5 (ubiquitin like modifier activating enzyme 5): involved in, IEA; ISS
- UFL1 (UFM1 specific ligase 1): involved in, IEA; ISS
- UFM1 (ubiquitin fold modifier 1): involved in, ISS; IEA
- UFSP2 (UFM1 specific peptidase 2): involved in, IEA

Further genes annotated to more specific terms (15):
- CNOT9 (CCR4-NOT transcription complex subunit 9)
- STRN3 (striatin 3)
- F1MNS7
- TP63 (tumor protein p63)
- KMT2D (lysine methyltransferase 2D)
- WBP2 (WW domain binding protein 2)
- BRCA1 (BRCA1 DNA repair associated)
- CNOT1 (CCR4-NOT transcription complex subunit 1)
- SRARP (steroid receptor associated and regulated protein)
- KANK2 (KN motif and ankyrin repeat domains 2)
- ZNF366 (zinc finger protein 366)
- CDK12 (cyclin dependent kinase 12)
- PAK1 (p21 (RAC1) activated kinase 1)
- CNOT2 (CCR4-NOT transcription complex subunit 2)
- PAGR1 (PAXIP1 associated glutamate rich protein 1)

Identifier: GO:0033146
Synonyms: regulation of estrogen receptor signalling pathway
Parent terms: is a regulation of intracellular steroid hormone receptor signaling pathway
Regulates: regulates estrogen receptor signaling pathway
Child terms with annotated genes: negative regulation of intracellular estrogen receptor signaling pathway (9); positive regulation of intracellular estrogen receptor signaling pathway (6)
